Organism: Drosophila melanogaster
Source: Gene Ontology annotations
Aspect: biological process
Evidence codes: IDA direct assay; IEA electronic annotation; IMP mutant phenotype

Genes annotated directly (4):
- Vps16B (Vacuolar protein sorting 16B): involved in, IDA PMID:21282466
- Rab14 (Rab14): involved in, IMP PMID:24119134; IEA
- dsb (debris buster): involved in, IMP PMID:24412417
- crq (croquemort): involved in, IMP PMID:24412417

Further genes annotated to more specific terms (4):
Atg5 Atg16 Snx6 Rab7

GO term: phagosome maturation
A process that is carried out at the cellular level which results in the arrangement of constituent parts of a phagosome within a cell. Phagosome maturation begins with endocytosis and formation of the early phagosome and ends with the formation of the hybrid organelle, the phagolysosome.
Identifier: GO:0090382
Parent terms: is a organelle organization
Child terms with annotated genes: phagolysosome assembly (6); phagosome maturation involved in apoptotic cell clearance (1)
